# Stag1 (STAG1 cohesin complex component)

Organism: Mus musculus
Source: TransmiR v3, ChIP-seq

Level 1: binding at a predicted promoter (219):
mmu-mir-12192, mmu-mir-6960, mmu-mir-12184, mmu-mir-5106, mmu-mir-6937, mmu-mir-6995, mmu-mir-335, mmu-mir-3099, mmu-mir-132, mmu-mir-674, mmu-mir-7687, mmu-mir-706, mmu-mir-375, mmu-mir-6385, mmu-mir-760, mmu-mir-1934, mmu-mir-6959, mmu-mir-9-2, mmu-mir-6935, mmu-mir-7044, mmu-mir-6352, mmu-mir-532, mmu-mir-3964, mmu-mir-5121, mmu-mir-3971,
mmu-mir-1963, mmu-mir-6896, mmu-mir-6405, mmu-mir-1982, mmu-mir-12193, mmu-mir-128-1, mmu-mir-192, mmu-mir-7033, mmu-mir-191, mmu-mir-7016, mmu-mir-500, mmu-mir-770, mmu-mir-466f-4, mmu-mir-3960, mmu-mir-3569, mmu-mir-143, mmu-mir-1893, mmu-mir-874, mmu-mir-3473c, mmu-mir-101c, mmu-mir-124b, mmu-mir-133c, mmu-mir-5626, mmu-mir-6339, mmu-mir-3106,
mmu-mir-3060, mmu-mir-129-1, mmu-mir-484, mmu-mir-12200, mmu-mir-7067, mmu-mir-876, mmu-mir-6951, mmu-mir-12202, mmu-mir-6539, mmu-mir-3073b, mmu-mir-6988, mmu-mir-7223, mmu-mir-6409, mmu-mir-505, mmu-mir-219b, mmu-mir-8103, mmu-mir-187, mmu-mir-1942, mmu-mir-7055, mmu-mir-762, mmu-mir-690, mmu-mir-126b, mmu-mir-8099-1, mmu-mir-7660, mmu-mir-8105,
mmu-mir-7046, mmu-mir-7064, mmu-mir-691, mmu-mir-7057, mmu-mir-1936, mmu-mir-592, mmu-mir-185, mmu-mir-718, mmu-mir-7678, mmu-mir-7648, mmu-mir-7001, mmu-mir-7665, mmu-mir-194-2, mmu-mir-449c, mmu-mir-6930, mmu-mir-7060, mmu-mir-1199, mmu-mir-188, mmu-mir-6977, mmu-mir-196a-1, mmu-mir-26a-2, mmu-mir-195a, mmu-mir-7215, mmu-mir-26b, mmu-mir-7052,
mmu-mir-125b-1, mmu-mir-6991, mmu-mir-6516, mmu-mir-3074-2, mmu-mir-5130, mmu-mir-6956, mmu-mir-688, mmu-mir-204, mmu-mir-12178, mmu-mir-301b, mmu-mir-8117, mmu-mir-6968, mmu-mir-7062, mmu-mir-6537, mmu-mir-615, mmu-mir-124-3, mmu-mir-218-1, mmu-mir-546, mmu-mir-9-3, mmu-mir-7676-1, mmu-mir-466i, mmu-mir-675, mmu-mir-6915, mmu-mir-5112, mmu-mir-362,
mmu-mir-449b, mmu-mir-708, mmu-mir-5627, mmu-mir-7012, mmu-mir-136, mmu-mir-6394, mmu-mir-7066, mmu-mir-449a, mmu-mir-6917, mmu-mir-425, mmu-mir-6414, mmu-mir-12206, mmu-mir-1928, mmu-mir-297a-1, mmu-mir-330, mmu-mir-497a, mmu-mir-6372, mmu-mir-3065, mmu-mir-6914, mmu-mir-7226, mmu-mir-139, mmu-mir-103-1, mmu-mir-8091, mmu-mir-135b, mmu-mir-137,
mmu-mir-3075, mmu-mir-130a, mmu-mir-7025, mmu-mir-8109, mmu-mir-6936, mmu-mir-421, mmu-mir-344f, mmu-mir-1903, mmu-mir-126a, mmu-mir-700, mmu-mir-7084, mmu-mir-873a, mmu-mir-7688, mmu-let-7i, mmu-mir-5113, mmu-mir-434, mmu-mir-432, mmu-mir-664, mmu-mir-8116, mmu-mir-6376, mmu-mir-3962, mmu-mir-7035, mmu-mir-1906-1, mmu-mir-5124a, mmu-mir-92b,
mmu-mir-3102, mmu-mir-6940, mmu-mir-5616, mmu-mir-6986, mmu-mir-30c-2, mmu-mir-130b, mmu-mir-7059, mmu-mir-692-2, mmu-mir-8112, mmu-mir-709, mmu-mir-21c, mmu-mir-7005, mmu-mir-6353, mmu-mir-759, mmu-mir-12199, mmu-mir-7119, mmu-mir-7049, mmu-mir-145a, mmu-mir-6236, mmu-mir-6399, mmu-mir-501, mmu-mir-340, mmu-mir-1247, mmu-mir-5126, mmu-mir-218-2,
mmu-mir-212, mmu-mir-6990, mmu-mir-8114, mmu-mir-5620, mmu-mir-1941, mmu-mir-7115, mmu-mir-669n, mmu-mir-3473f, mmu-mir-7006, mmu-mir-7653, mmu-mir-2861, mmu-mir-6946, mmu-mir-12203, mmu-mir-12201, mmu-mir-374b, mmu-mir-1258, mmu-mir-7004, mmu-mir-8100, mmu-mir-5123

Level 2: binding at a promoter supported by high-throughput data (63):
- mmu-mir-721
- mmu-mir-100
- mmu-mir-7243
- mmu-mir-7065
- mmu-mir-697
- mmu-mir-6999
- mmu-mir-1190
- mmu-mir-6966
- mmu-mir-3087
- mmu-mir-6973b
- mmu-mir-3108
- mmu-mir-7019
- mmu-mir-7023
- mmu-mir-7042
- mmu-mir-7225
- mmu-mir-6345
- mmu-mir-6993
- mmu-mir-6958
- mmu-mir-6907
- mmu-mir-344i
- mmu-mir-1962
- mmu-mir-1896
- mmu-mir-6387
- mmu-mir-6979
- mmu-let-7a-2
- mmu-mir-7002
- mmu-mir-30e
- mmu-mir-455
- mmu-mir-147
- mmu-mir-7676-2
- mmu-mir-7026
- mmu-mir-6941
- mmu-mir-193a
- mmu-mir-7028
- mmu-mir-103-2
- mmu-mir-29c
- mmu-mir-3084-1
- mmu-mir-8104
- mmu-mir-30c-1
- mmu-mir-5709
- mmu-mir-694
- mmu-mir-5132
- mmu-mir-6970
- mmu-mir-29b-2
- mmu-mir-7022
- mmu-mir-7652
- mmu-mir-7053
- mmu-mir-6905
- mmu-mir-1957a
- mmu-mir-6541
- mmu-mir-6945
- mmu-mir-486b
- mmu-mir-6902
- mmu-mir-1931
- mmu-mir-7212
- mmu-mir-331
- mmu-mir-6971
- mmu-mir-6967-2
- mmu-mir-6967-1
- mmu-mir-7117
- mmu-mir-6538
- mmu-mir-8098
- mmu-mir-6392
